Organism: Xenopus laevis
Source: Gene Ontology annotations
Aspect: molecular function
Evidence codes: IEA electronic annotation; ISS sequence or structural similarity

Genes annotated directly (1):
- hikeshi.L (heat shock protein nuclear import factor hikeshi L homeolog): enables, ISS

Genes annotated directly: enables, IEA (14):
- dnajc2.L (DnaJ heat shock protein family (Hsp40) member C2 L homeolog)
- dnaja2.S (DnaJ heat shock protein family (Hsp40) member A2 S homeolog)
- dnaja4.L (DnaJ heat shock protein family (Hsp40) member A4 gene 1 L homeolog)
- ficd.S (FIC domain containing S homeolog)
- dnajb2.L (DnaJ heat shock protein family (Hsp40) member B2 L homeolog)
- rnf207.S (ring finger protein 207 S homeolog)
- dnaja1.L (DnaJ heat shock protein family (Hsp40) member A1 L homeolog)
- dnaja2.L (DnaJ heat shock protein family (Hsp40) member A2 L homeolog)
- dnajb6.S (DnaJ heat shock protein family (Hsp40) member B6 S homeolog)
- dnajc2.S (DnaJ heat shock protein family (Hsp40) member C2 S homeolog)
- ficd.L (FIC domain containing L homeolog)
- dnajb6.L (DnaJ heat shock protein family (Hsp40) member B6 L homeolog)
- dnaja4.2.S (DnaJ (Hsp40) homolog, subfamily A, member 4, gene 2 S homeolog)
- dnaja1.S (DnaJ heat shock protein family (Hsp40) member A1 S homeolog)

GO term: Hsp70 protein binding
Binding to a Hsp70 protein, heat shock proteins around 70kDa in size.
Identifier: GO:0030544
Parent terms: is a heat shock protein binding; is a protein-folding chaperone binding
